mitochondrial protein catabolic process (GO:0035694)
Rattus norvegicus, miEAA, GO Annotations indirect mature

microRNAs (2):
- rno-miR-145-5p
- rno-miR-30e-5p
